synaptic vesicle membrane (GO:0030672)
Mus musculus, miEAA, GO Annotations indirect mature

microRNAs (196):
mmu-let-7b-5p, mmu-miR-105, mmu-miR-106a-5p, mmu-miR-106b-5p, mmu-miR-10a-5p, mmu-miR-10b-5p, mmu-miR-1187, mmu-miR-1192, mmu-miR-1195, mmu-miR-1198-5p, mmu-miR-1199-5p, mmu-miR-124-3p, mmu-miR-1264-3p, mmu-miR-126a-5p, mmu-miR-128-3p, mmu-miR-129-1-3p, mmu-miR-129-2-3p, mmu-miR-129-5p, mmu-miR-1298-5p, mmu-miR-1306-5p, mmu-miR-136-5p, mmu-miR-143-5p, mmu-miR-149-5p, mmu-miR-150-5p, mmu-miR-15a-5p,
mmu-miR-17-5p, mmu-miR-181a-5p, mmu-miR-185-5p, mmu-miR-1896, mmu-miR-1903, mmu-miR-190a-5p, mmu-miR-1930-5p, mmu-miR-194-5p, mmu-miR-1946a, mmu-miR-1946b, mmu-miR-1955-3p, mmu-miR-1955-5p, mmu-miR-1960, mmu-miR-1969, mmu-miR-1971, mmu-miR-1981-5p, mmu-miR-19b-3p, mmu-miR-1a-3p, mmu-miR-1b-5p, mmu-miR-202-5p, mmu-miR-204-5p, mmu-miR-205-5p, mmu-miR-206-3p, mmu-miR-207, mmu-miR-20a-5p,
mmu-miR-20b-5p, mmu-miR-210-3p, mmu-miR-216b-5p, mmu-miR-21a-3p, mmu-miR-22-3p, mmu-miR-223-3p, mmu-miR-24-3p, mmu-miR-26a-5p, mmu-miR-290a-5p, mmu-miR-291a-3p, mmu-miR-292a-5p, mmu-miR-294-3p, mmu-miR-295-3p, mmu-miR-297a-5p, mmu-miR-297b-3p, mmu-miR-297b-5p, mmu-miR-297c-5p, mmu-miR-298-5p, mmu-miR-301b-3p, mmu-miR-302a-3p, mmu-miR-302b-3p, mmu-miR-302d-3p, mmu-miR-3064-5p, mmu-miR-3065-5p, mmu-miR-3067-5p,
mmu-miR-3069-5p, mmu-miR-3074-5p, mmu-miR-3076-5p, mmu-miR-3082-3p, mmu-miR-3085-3p, mmu-miR-3087-3p, mmu-miR-3089-5p, mmu-miR-3090-3p, mmu-miR-3092-3p, mmu-miR-3097-5p, mmu-miR-30e-5p, mmu-miR-31-5p, mmu-miR-3102-3p, mmu-miR-3109-3p, mmu-miR-3110-5p, mmu-miR-323-5p, mmu-miR-324-3p, mmu-miR-329-3p, mmu-miR-331-3p, mmu-miR-337-5p, mmu-miR-338-3p, mmu-miR-339-5p, mmu-miR-340-5p, mmu-miR-342-3p, mmu-miR-343,
mmu-miR-344d-3p, mmu-miR-344e-3p, mmu-miR-344f-5p, mmu-miR-3470a, mmu-miR-3473a, mmu-miR-3473c, mmu-miR-34a-5p, mmu-miR-34b-5p, mmu-miR-34c-5p, mmu-miR-350-3p, mmu-miR-362-3p, mmu-miR-362-5p, mmu-miR-363-5p, mmu-miR-369-3p, mmu-miR-374b-5p, mmu-miR-376c-3p, mmu-miR-377-3p, mmu-miR-380-5p, mmu-miR-384-3p, mmu-miR-3966, mmu-miR-3967, mmu-miR-410-3p, mmu-miR-425-5p, mmu-miR-449a-5p, mmu-miR-449b,
mmu-miR-449c-5p, mmu-miR-451a, mmu-miR-466a-3p, mmu-miR-466a-5p, mmu-miR-466b-3p, mmu-miR-466c-3p, mmu-miR-466d-3p, mmu-miR-466d-5p, mmu-miR-466e-3p, mmu-miR-466e-5p, mmu-miR-466f, mmu-miR-466f-3p, mmu-miR-466h-5p, mmu-miR-466i-3p, mmu-miR-466i-5p, mmu-miR-466j, mmu-miR-466k, mmu-miR-466l-5p, mmu-miR-466m-3p, mmu-miR-466m-5p, mmu-miR-466n-3p, mmu-miR-466n-5p, mmu-miR-466o-3p, mmu-miR-466p-3p, mmu-miR-466p-5p,
mmu-miR-467b-5p, mmu-miR-467g, mmu-miR-488-3p, mmu-miR-490-5p, mmu-miR-495-3p, mmu-miR-511-3p, mmu-miR-5119, mmu-miR-5121, mmu-miR-5125, mmu-miR-5127, mmu-miR-5135, mmu-miR-541-5p, mmu-miR-543-3p, mmu-miR-546, mmu-miR-592-5p, mmu-miR-665-3p, mmu-miR-669f-3p, mmu-miR-669h-5p, mmu-miR-669m-3p, mmu-miR-669m-5p, mmu-miR-669n, mmu-miR-682, mmu-miR-686, mmu-miR-691, mmu-miR-693-5p,
mmu-miR-694, mmu-miR-696, mmu-miR-705, mmu-miR-709, mmu-miR-712-5p, mmu-miR-743a-3p, mmu-miR-743b-3p, mmu-miR-758-3p, mmu-miR-760-5p, mmu-miR-7a-1-3p, mmu-miR-7a-2-3p, mmu-miR-7b-5p, mmu-miR-804, mmu-miR-873a-5p, mmu-miR-875-3p, mmu-miR-876-5p, mmu-miR-877-5p, mmu-miR-878-3p, mmu-miR-882, mmu-miR-9-5p, mmu-miR-93-5p
